Organism: Homo sapiens
Source: miEAA, miRTarBase mature

microRNAs (16):
hsa-miR-8485, hsa-miR-1248, hsa-miR-603, hsa-miR-1237-3p, hsa-miR-3182, hsa-miR-362-3p, hsa-miR-342-3p, hsa-miR-3941, hsa-miR-4743-3p, hsa-miR-466, hsa-miR-3120-5p, hsa-miR-329-3p, hsa-miR-377-3p, hsa-miR-6888-3p, hsa-miR-6868-3p, hsa-miR-4672

microRNA set: LMX1A
